Organism: Rattus norvegicus
Source: Gene Ontology annotations
Aspect: molecular function
Evidence codes: IEA electronic annotation; ISO sequence orthology; ISS sequence or structural similarity

Genes annotated directly (1):
- Iyd: enables, IEA; ISS; ISO

GO term: iodotyrosine deiodinase activity
Catalyzes the reaction: 2 iodide + L-tyrosine + 2 NADP+ = 3,5-diiodo-L-tyrosine + H+ + 2 NADPH. Note that this activity has only been demonstrated in the direction of 3-deiodination. 3-bromo-L-tyrosine and 3-chloro-L-tyrosine can also be used as substrates.
Identifier: GO:0140616
Parent terms: is a oxidoreductase activity, acting on X-H and Y-H to form an X-Y bond
